# TG(20:0/20:2n6/18:3(6Z,9Z,12Z))

Organism: Homo sapiens
Source: Harmonizome dataset HMDB Metabolites of Enzymes
Set type: metabolite
Association: protein-metabolite associations by manual literature curation
Measurement: association by literature curation

Genes (34):
APOA1, APOA4, APOA5, APOB, APOC3, APOE, CD36, CEL, CES1, CETP, CPT1A, CPT1B, CPT2, DGAT1, DGAT2, LIPA, LIPC, LIPE, LIPF, LIPG, LPL, MGLL, MOGAT1, MOGAT2, MOGAT3,
MTTP, P4HB, PLB1, PNLIP, PNLIPRP1, PNLIPRP2, PNPLA3, PNPLA4, SLC27A1

Link: http://www.hmdb.ca/metabolites/HMDB45931
